Disease: nephrotic syndrome type 22
Species: Drosophila melanogaster
Database: Alliance of Genome Resources disease annotations
Description: A familial nephrotic syndrome characterized by onset of progressive kidney dysfunction in infancy, edema, hypoproteinemia, proteinuria, microscopic hematuria, effacement of the podocyte foot processes, glomerulosclerosis, and thickening of the glomerular basement membrane that has material basis in homozygous or compound heterozygous mutation in the NOS1AP gene on chromosome 1q23.3.
Identifier: DOID:0112268
Synonyms: NOS1AP-RELATED CONDITION; NPHS22
Parent terms: is a autosomal recessive disease; is a familial nephrotic syndrome
Evidence codes: IEA electronic annotation

Associated genes (1):
- CG42673 (uncharacterized protein): implicated via orthology, IEA based on NOS1AP (Hsa)
